microRNA set: AC113189.5
Species: Homo sapiens
Database: miEAA, NPInter mature

microRNAs (25):
hsa-miR-130a-3p, hsa-miR-134-5p, hsa-miR-135b-5p, hsa-miR-155-3p, hsa-miR-185-3p, hsa-miR-23a-3p, hsa-miR-23b-3p, hsa-miR-23c, hsa-miR-296-3p, hsa-miR-302a-3p, hsa-miR-302b-3p, hsa-miR-3118, hsa-miR-34a-3p, hsa-miR-34c-5p, hsa-miR-371a-3p, hsa-miR-372-3p, hsa-miR-4306, hsa-miR-449a, hsa-miR-449b-3p, hsa-miR-4644, hsa-miR-4782-5p, hsa-miR-532-3p, hsa-miR-6088, hsa-miR-615-3p, hsa-miR-665
